negative regulation of DNA recombination (GO:0045910)
Drosophila melanogaster, FlyEnrichr library GO Biological Process GeneRIF

Set type: genes linked to the term through PubMed papers that mention both

Genes (12):
- Atac2 (Ada2a-containing complex component 2)
- bs (blistered)
- CSN3 (COP9 signalosome subunit 3)
- CYLD (Cylindromatosis)
- hpo (hippo)
- Lectin-galC1 (Galactose-specific C-type lectin)
- lncRNA:sphinx (long non-coding RNA:sphinx)
- Mitf (mitf)
- Mlf (Myelodysplasia/myeloid leukemia factor)
- Mrtf (Myocardin-related transcription factor)
- PGRP-LC (Peptidoglycan recognition protein LC)
- PGRP-LE (Peptidoglycan recognition protein LE)
